Organism: Homo sapiens
Source: Harmonizome dataset PANTHER Pathways
Set type: pathway
Association: protein-pathway associations from curated pathways
Measurement: association by literature curation

Genes (11):
- ADCY2 (adenylate cyclase 2)
- ADCY7 (adenylate cyclase 7)
- ADRB3 (adrenoceptor beta 3)
- SNAP23 (synaptosome associated protein 23)
- SNAP25 (synaptosome associated protein 25)
- SNAP29 (synaptosome associated protein 29)
- STX3 (syntaxin 3)
- VAMP1 (vesicle associated membrane protein 1)
- VAMP2 (vesicle associated membrane protein 2)
- VAMP3 (vesicle associated membrane protein 3)
- VAMP8 (vesicle associated membrane protein 8)

Gene list: Beta3 adrenergic receptor signaling pathway
Link: http://www.pantherdb.org/pathway/pathDetail.do?clsAccession=P04379
